PSMB5 (Homo sapiens): relations recorded in curated interaction databases

PSMB5 interacts with AARS1 (HPRD) [PMID 16263121]; ABCB5 (HPRD) [PMID 15488952]; ACTG1 (HPRD) [PMID 16263121]; ACTN1 (HPRD) [PMID 16263121]; ACTN2 (BioGRID) [PMID 26344197]; ACTN4 (BioGRID) [PMID 26344197]; ADRM1 (BioGRID) [PMID 26344197, 27114451, 32857986, 35831314]; AGR2 (BioGRID) [PMID 30575818]; AKIRIN2 (BioGRID) [PMID 34711951]; ALDOA (HPRD) [PMID 16263121]; AMBRA1 (BioGRID) [PMID 25499913]; AMFR (IntAct/BioGRID) [PMID 22119785]; AP3M1 (BioGRID) [PMID 22863883]; AR (BioGRID) [PMID 32814769]; ARHGEF9 (IntAct/BioGRID) [PMID 32203420]; ATG5 (BioGRID) [PMID 36357363]; ATP1A1 (BioGRID) [PMID 35681168]; ATXN3 (BioGRID) [PMID 30455355]; AURKA (BioGRID) [PMID 23443559]; BAG1 (BioGRID) [PMID 34428256]; BAG3 (BioGRID) [PMID 23824909]; BAG4 (IntAct/BioGRID) [PMID 32296183]; BIRC3 (BioGRID) [PMID 30948266]; BMI1 (BioGRID) [PMID 24457600]; BRCA1 (BioGRID) [PMID 26831064].
PSMB5 interacts with BRD4 (BioGRID) [PMID 32416067]; BUB1B (IntAct/BioGRID) [PMID 25852190]; CANX (IntAct) [PMID 17948026]; CAPZA1 (BioGRID) [PMID 35831314]; CAST (BioGRID) [PMID 22863883]; CCDC150 (IntAct/BioGRID) [PMID 32296183]; CCNF (BioGRID) [PMID 33729478, 36114006]; CD274 (BioGRID) [PMID 32941674]; CDK20 (BioGRID) [PMID 23602568]; CDKL1 (IntAct/BioGRID) [PMID 23602568]; CEP85 (BioGRID) [PMID 26472760]; CFTR (IntAct/BioGRID) [PMID 26618866]; CLP1 (IntAct/BioGRID) [PMID 32296183]; CLUH (BioGRID) [PMID 35831314]; CPSF2 (BioGRID) [PMID 26344197]; CREM (BioGRID) [PMID 35227662]; CUL1 (IntAct/BioGRID) [PMID 21145461]; CYLD (BioGRID) [PMID 27591049]; DDI1 (BioGRID) [PMID 27114451]; DDI2 (BioGRID) [PMID 27114451, 35358511]; DDX24 (BioGRID) [PMID 35864588]; DESI1 (BioGRID) [PMID 29666234]; DHRS9 (HPRD) [PMID 14743216]; DUSP29 (IntAct/BioGRID) [PMID 32296183]; DUSP4 (BioGRID) [PMID 28675297].
PSMB5 interacts with DYNC1H1 (BioGRID) [PMID 35831314]; ECPAS (BioGRID) [PMID 35271311]; EEF2 (HPRD) [PMID 16263121]; EFTUD2 (BioGRID) [PMID 28515276]; EIF3H (HPRD) [PMID 16263121]; EIF3M (HPRD) [PMID 16263121]; ELF4 (IntAct/BioGRID) [PMID 35140242]; ELP1 (BioGRID) [PMID 18303054]; ELP6 (BioGRID) [PMID 26344197]; EPB41 (IntAct) [PMID 17353931]; EPB41L1 (BioGRID) [PMID 22863883]; ERCC6 (BioGRID) [PMID 29225035]; ERCC8 (BioGRID) [PMID 29225035]; ERG (IntAct/BioGRID) [PMID 35140242]; FASN (HPRD) [PMID 16263121]; FBXO7 (BioGRID) [PMID 27497298, 27503909]; FEV (IntAct/BioGRID) [PMID 35140242]; FGF11 (BioGRID) [PMID 28027390]; FKBP8 (BioGRID) [PMID 17573772]; FLNA (HPRD) [PMID 16263121]; FN1 (IntAct/BioGRID) [PMID 19738201]; FSCN1 (BioGRID) [PMID 31298480]; FTSJ1 (IntAct) [PMID 17353931]; FZR1 (BioGRID) [PMID 33306668]; GABARAPL1 (IntAct) [PMID 20562859].
PSMB5 interacts with GAGE12F (IntAct/BioGRID) [PMID 32296183]; GAGE12G (IntAct/BioGRID) [PMID 32296183]; GAGE12I (IntAct/BioGRID) [PMID 32296183]; GAGE2D (BioGRID) [PMID 32296183]; GAGE7 (BioGRID) [PMID 32296183]; GAGE8 (BioGRID) [PMID 32296183]; GAPDH (HPRD) [PMID 16263121]; GCSH (BioGRID) [PMID 26344197]; GET3 (BioGRID) [PMID 26344197]; GFRA1 (BioGRID) [PMID 35831314]; GNAI2 (HPRD) [PMID 16263121]; HDAC5 (BioGRID) [PMID 21081666]; HEXIM1 (BioGRID) [PMID 29845934]; HMGB1 (IntAct/BioGRID) [PMID 32203420]; HNF4A (BIND) [PMID 14988562]; HSP90AA1 (BioGRID) [PMID 16263121]; HSP90AB1 (IntAct/BioGRID/HPRD) [PMID 16263121]; HSPA1A (HPRD) [PMID 16263121]; HSPA1B (HPRD) [PMID 16263121]; HSPA8 (BioGRID) [PMID 32687490]; HSPH1 (BioGRID/HPRD) [PMID 16263121, 26344197]; IARS2 (HPRD) [PMID 16263121]; IKBKG (IntAct/BioGRID) [PMID 32296183]; IQCB1 (IntAct/BioGRID) [PMID 21565611]; ISG15 (BioGRID) [PMID 34599178].
PSMB5 interacts with JUN (IntAct) [PMID 25609649]; KARS1 (BioGRID) [PMID 35831314]; KCNQ1 (HPRD) [PMID 14743216]; KHDRBS1 (BioGRID) [PMID 35831314]; KIF5B (BioGRID) [PMID 22863883]; KLF16 (IntAct/BioGRID) [PMID 35140242]; KLF8 (IntAct/BioGRID) [PMID 35140242]; L3MBTL1 (IntAct/BioGRID) [PMID 27705803]; L3MBTL4 (IntAct/BioGRID) [PMID 27705803]; LARP7 (BioGRID) [PMID 29845934]; LDHA (HPRD) [PMID 16263121]; LRIF1 (IntAct) [PMID 23542155]; LRRK2 (IntAct/BioGRID) [PMID 31046837]; LSM1 (BIND/IntAct/BioGRID/HPRD) [PMID 15231747, 32296183]; MAGEA3 (BioGRID) [PMID 31267705]; MAP1B (BioGRID) [PMID 35777956]; MAP1LC3A (IntAct) [PMID 20562859]; MAPT (IntAct/BioGRID) [PMID 26269332, 35063084]; MARS1 (BioGRID) [PMID 35831314]; MAT2A (BioGRID) [PMID 35831314]; MAX (BIND) [PMID 12808131]; MCM2 (BioGRID) [PMID 25963833]; MDH1 (HPRD) [PMID 16263121]; MEPCE (BioGRID) [PMID 29845934]; MFN2 (BioGRID) [PMID 32877691].
PSMB5 interacts with MID1 (BioGRID) [PMID 26748699]; MID2 (BioGRID) [PMID 26748699]; MOB3C (BioGRID) [PMID 37536630]; MOV10 (BioGRID) [PMID 22658674]; MTHFD1 (HPRD) [PMID 16263121]; MYC (BIND/IntAct/BioGRID) [PMID 12808131, 17314511, 29467282]; MYG1 (HPRD) [PMID 16263121]; MYH9 (HPRD) [PMID 16263121]; NANS (HPRD) [PMID 16263121]; NFX1 (BioGRID) [PMID 31059266]; NINL (BioGRID) [PMID 26485645]; NTAQ1 (IntAct/BioGRID) [PMID 32296183]; NUMA1 (HPRD) [PMID 16263121]; NXF1 (BioGRID) [PMID 22658674]; OBSL1 (BioGRID) [PMID 31343991]; PAAF1 (BioGRID) [PMID 35831314]; PARP1 (BioGRID) [PMID 35013556]; PDIA3 (BioGRID) [PMID 26344197]; PGK1 (HPRD) [PMID 16263121]; PIH1D1 (BioGRID) [PMID 28515276]; PIK3R1 (HPRD) [PMID 18711014]; PINK1 (BioGRID) [PMID 30783609, 31300519]; PINX1 (IntAct) [PMID 17353931]; PKM (HPRD) [PMID 16263121]; PLEKHA4 (BioGRID) [PMID 31091453].
PSMB5 interacts with PLEKHN1 (IntAct) [PMID 29433439]; PLK1 (BioGRID/HPRD) [PMID 11205743]; POMP (IntAct/BioGRID/HPRD) [PMID 14733938, 15944226, 17189198, 17948026, 20980621, 35271311]; PPP6C (BioGRID) [PMID 27684187]; PRDX3 (BioGRID) [PMID 35831314]; PREX1 (BioGRID) [PMID 32203420]; PRKDC (HPRD) [PMID 16263121]; PRKN (BioGRID) [PMID 23503661, 35256949]; PRNP (BioGRID) [PMID 21301993]; PSAT1 (HPRD) [PMID 16263121]; PSEN1 (IntAct/BioGRID) [PMID 25959826]; PSMA1 (IntAct/DIP/BioGRID/HPRD) [PMID 7811265, 12376572, 14733938, 22863883, 22939629, 25599644 and 8 more]; PSMA2 (IntAct/DIP/BioGRID/HPRD) [PMID 7811265, 12376572, 14733938, 15887188, 19193609, 20980621 and 11 more]; PSMA3 (IntAct/DIP/BioGRID/HPRD) [PMID 7811265, 12376572, 14733938, 17948026, 22863883, 22939629 and 6 more]; PSMA4 (IntAct/DIP/BioGRID) [PMID 9311996, 22863883, 22939629, 25599644, 26344197, 27342858 and 4 more]; PSMA5 (IntAct/DIP/BioGRID/HPRD) [PMID 7811265, 12376572, 22863883, 22939629, 25599644, 26344197 and 6 more]; PSMA6 (IntAct/DIP/BioGRID/HPRD) [PMID 7811265, 17948026, 22863883, 22939629, 25599644, 26344197 and 4 more]; PSMA7 (IntAct/DIP/BioGRID/HPRD) [PMID 7811265, 12376572, 22863883, 22939629, 25599644, 26344197 and 5 more]; PSMA8 (BioGRID) [PMID 22939629, 26344197]; PSMB1 (IntAct/DIP/BioGRID/HPRD) [PMID 7811265, 12376572, 14733938, 17506986, 17948026, 22863883 and 10 more]; PSMB10 (BioGRID) [PMID 22939629, 26344197]; PSMB2 (IntAct/DIP/BioGRID/HPRD) [PMID 7811265, 12376572, 14733938, 17948026, 22863883, 22939629 and 8 more]; PSMB3 (IntAct/DIP/BioGRID/HPRD) [PMID 7811265, 12376572, 14733938, 17948026, 22863883, 22939629 and 9 more]; PSMB4 (IntAct/DIP/BioGRID/HPRD) [PMID 7811265, 12376572, 17948026, 22863883, 22939629, 25599644 and 8 more]; PSMB6 (IntAct/DIP/BioGRID/HPRD) [PMID 7811265, 11745344, 12376572, 17948026, 22863883, 22939629 and 6 more].
PSMB5 interacts with PSMB7 (IntAct/DIP/BioGRID/HPRD) [PMID 7811265, 12376572, 14733938, 17948026, 20723761, 22863883 and 10 more]; PSMB8 (BioGRID/HPRD) [PMID 7811265, 22863883, 22939629, 33961781, 35831314]; PSMB9 (IntAct/BioGRID/HPRD) [PMID 7811265, 10816564, 22939629, 26186194, 28514442, 30833792 and 1 more]; PSMC1 (IntAct/BioGRID/HPRD) [PMID 14743216, 21628461, 22939629, 26344197, 27342858, 29636472 and 3 more]; PSMC2 (IntAct/BioGRID/HPRD) [PMID 14743216, 21628461, 22901813, 22939629, 26344197, 27342858 and 3 more]; PSMC3 (IntAct/BioGRID/HPRD) [PMID 14743216, 21628461, 22939629, 26344197, 27342858, 29636472 and 3 more]; PSMC4 (IntAct/BioGRID) [PMID 21628461, 22939629, 26344197, 27342858, 29636472, 30479383 and 2 more]; PSMC5 (IntAct/BioGRID) [PMID 21628461, 22939629, 26344197, 27342858, 29636472, 30479383 and 2 more]; PSMC6 (IntAct/BioGRID) [PMID 22939629, 26344197, 27342858, 29636472, 30479383, 35831314]; PSMD1 (IntAct/BioGRID) [PMID 22939629, 26344197, 29636472, 30479383, 35271311, 35831314]; PSMD10 (BioGRID) [PMID 35831314]; PSMD11 (IntAct/BioGRID) [PMID 22939629, 26344197, 29636472, 30479383, 35271311, 35831314]; PSMD12 (IntAct/BioGRID/HPRD) [PMID 14743216, 22939629, 26344197, 29636472, 30479383, 35271311 and 1 more]; PSMD13 (IntAct/BioGRID/HPRD) [PMID 14743216, 22939629, 26344197, 29636472, 30479383, 35271311 and 1 more]; PSMD14 (IntAct/BioGRID) [PMID 17323924, 24743594, 26344197, 27428775, 28821611, 29636472 and 3 more]; PSMD2 (IntAct/BioGRID) [PMID 22939629, 26344197, 29636472, 30479383, 35205670, 35271311 and 1 more]; PSMD3 (IntAct/BioGRID) [PMID 22939629, 26344197, 29636472, 30479383, 35271311, 35831314]; PSMD4 (IntAct/BioGRID) [PMID 22939629, 24121268, 26344197, 27114451, 29636472, 30479383 and 2 more]; PSMD5 (BioGRID) [PMID 22939629, 26344197, 35831314]; PSMD6 (IntAct/BioGRID/HPRD) [PMID 14743216, 17353931, 22939629, 26344197, 29636472, 30479383 and 2 more]; PSMD7 (IntAct/BioGRID/HPRD) [PMID 14743216, 22939629, 26344197, 29636472, 30479383, 35831314]; PSMD8 (IntAct/BioGRID) [PMID 22939629, 26344197, 29636472, 30479383, 35831314]; PSME1 (BioGRID) [PMID 35271311]; PSME2 (BioGRID) [PMID 22939629, 35831314]; PSME3 (BioGRID) [PMID 35831314].
PSMB5 interacts with PSME4 (BioGRID) [PMID 33961781, 35271311]; PSMG2 (BioGRID) [PMID 26344197, 33961781]; PSMG3 (BioGRID) [PMID 17189198]; PTPN2 (BioGRID) [PMID 28675297]; PYCR3 (BioGRID) [PMID 22863883]; PYGL (BioGRID) [PMID 26344197]; RAD23A (BioGRID) [PMID 19013454]; RAD23B (BioGRID) [PMID 27114451]; RAN (BioGRID) [PMID 26344197]; RCC2 (BioGRID) [PMID 35831314]; RDX (BioGRID) [PMID 26344197]; RECQL4 (BioGRID) [PMID 29229926]; RIPK2 (IntAct) [PMID 17353931]; RITA1 (BioGRID) [PMID 35701858]; RND1 (BioGRID) [PMID 20980621]; RNF144A (BioGRID) [PMID 29212245]; RPL5 (HPRD) [PMID 16263121]; RPL7 (HPRD) [PMID 16263121]; RPLP0 (HPRD) [PMID 16263121]; RPP38 (BioGRID) [PMID 22863883]; RPS3A (HPRD) [PMID 16263121]; RPS4X (HPRD) [PMID 16263121]; RPS6 (HPRD) [PMID 16263121]; RPSA (HPRD) [PMID 16263121]; SAR1B (BioGRID) [PMID 35271311].
PSMB5 interacts with SEM1 (IntAct) [PMID 30479383]; SERF2 (HPRD) [PMID 14743216, 16263121]; SKP1 (IntAct/BioGRID) [PMID 27705803]; SLC16A11 (IntAct) [PMID 28666119]; SLC25A31 (BioGRID) [PMID 33961781]; SLX1A (IntAct/BioGRID) [PMID 19596235]; SLX1B (IntAct/BioGRID) [PMID 19596235]; SNRPA1 (BioGRID) [PMID 22939629]; SNRPD2 (BioGRID) [PMID 35831314]; SPOP (BioGRID) [PMID 32905556]; SPTAN1 (HPRD) [PMID 16263121]; SQSTM1 (BioGRID) [PMID 35205670]; SYVN1 (IntAct) [PMID 22119785]; TAF1 (BIND) [PMID 12808131]; TAP1 (HPRD) [PMID 15488952]; TAP2 (HPRD) [PMID 15488952]; TBR1 (IntAct/BioGRID) [PMID 35140242]; TBX5 (BioGRID) [PMID 35182466]; TCHP (IntAct/BioGRID) [PMID 32296183]; TCP1 (HPRD) [PMID 16263121]; TERF1 (BioGRID) [PMID 20811636]; TMBIM4 (IntAct) [PMID 17353931]; TOP1 (BioGRID) [PMID 33188014]; TOP2A (BioGRID) [PMID 33188014]; TOP2B (BioGRID) [PMID 33188014].
PSMB5 interacts with TPM3 (HPRD) [PMID 16263121]; TRAF6 (IntAct/DIP/BioGRID/HPRD) [PMID 14743216, 17353931]; TRIM14 (BioGRID) [PMID 29053956]; TRIM67 (BioGRID) [PMID 36215168]; U2AF2 (BioGRID) [PMID 35831314]; UBA1 (HPRD) [PMID 16263121]; UBB (IntAct) [PMID 30479383]; UBC (BioGRID) [PMID 16196087]; UBE2C (BioGRID) [PMID 20007692]; UBE2M (BioGRID) [PMID 28581483]; UBE2O (BioGRID) [PMID 36273042]; UBE3A (BioGRID) [PMID 22645313, 29426014, 30257870]; UBQLN1 (BioGRID) [PMID 27114451]; UBQLN2 (BioGRID) [PMID 27114451]; UBQLN4 (BioGRID) [PMID 29666234]; UBR7 (BioGRID) [PMID 35831314]; UCHL5 (IntAct/BioGRID) [PMID 18922472, 19615732, 26344197, 32857986, 34761751, 35271311]; UNKL (BioGRID) [PMID 32460013]; USP14 (IntAct/BioGRID) [PMID 19615732, 30425250, 31740976, 31901637]; USP7 (BioGRID) [PMID 19193609]; VCP (IntAct/BioGRID) [PMID 17948026, 35831314]; VHL (IntAct) [PMID 17353931]; VIM (BioGRID) [PMID 22939629]; VIRMA (BioGRID) [PMID 29507755]; XPO1 (HPRD) [PMID 16263121].
PSMB5 interacts with XRN1 (BioGRID) [PMID 15231747]; YAP1 (BioGRID) [PMID 35149670]; YBX1 (BioGRID) [PMID 22939629]; ZNF197 (HPRD) [PMID 7811265, 12376572]; ZRANB1 (BioGRID) [PMID 35944360].
PSMB5 is in a complex with ADRM1 (IntAct) [PMID 14681455, 19489727, 29636472]; PSMA1 (IntAct/CORUM) [PMID 7811265, 11676531, 11812135, 14681455, 19489727, 29636472]; PSMA2 (IntAct/CORUM) [PMID 7811265, 11676531, 11812135, 14681455, 19489727, 29636472]; PSMA3 (IntAct/CORUM) [PMID 7811265, 11676531, 11812135, 14681455, 19489727, 29636472]; PSMA4 (IntAct/CORUM) [PMID 7811265, 11676531, 11812135, 14681455, 19489727, 29636472]; PSMA5 (IntAct/CORUM) [PMID 7811265, 11676531, 11812135, 14681455, 19489727, 29636472]; PSMA6 (IntAct/CORUM) [PMID 7811265, 11676531, 11812135, 14681455, 19489727, 29636472]; PSMA7 (IntAct/CORUM) [PMID 7811265, 11676531, 11812135, 14681455, 19489727, 29636472]; PSMB1 (IntAct/CORUM) [PMID 7811265, 11676531, 11812135, 14681455, 19489727, 29636472]; PSMB2 (IntAct/CORUM) [PMID 7811265, 11676531, 11812135, 14681455, 19489727, 29636472]; PSMB3 (IntAct/CORUM) [PMID 7811265, 11676531, 11812135, 14681455, 19489727, 29636472]; PSMB4 (IntAct/CORUM) [PMID 7811265, 11676531, 11812135, 14681455, 19489727, 29636472]; PSMB6 (IntAct/CORUM) [PMID 7811265, 11676531, 11812135, 14681455, 19489727, 29636472]; PSMB7 (IntAct/CORUM) [PMID 7811265, 11676531, 11812135, 14681455, 19489727, 29636472]; PSMC1 (IntAct/CORUM) [PMID 11676531, 11812135, 14681455, 19489727, 29636472]; PSMC2 (IntAct/CORUM) [PMID 11676531, 11812135, 14681455, 19489727, 29636472]; PSMC3 (IntAct/CORUM) [PMID 11676531, 11812135, 14681455, 19489727, 29636472]; PSMC4 (IntAct/CORUM) [PMID 11676531, 11812135, 14681455, 19489727, 29636472]; PSMC5 (IntAct/CORUM) [PMID 11676531, 11812135, 14681455, 19489727, 29636472]; PSMC6 (IntAct/CORUM) [PMID 11676531, 11812135, 14681455, 19489727, 29636472]; PSMD1 (IntAct/CORUM) [PMID 11676531, 14681455, 19489727, 29636472]; PSMD10 (CORUM) [PMID 11676531]; PSMD11 (IntAct/CORUM) [PMID 11676531, 14681455, 19489727, 29636472]; PSMD12 (IntAct/CORUM) [PMID 11676531, 14681455, 19489727, 29636472]; PSMD13 (IntAct/CORUM) [PMID 11676531, 11812135, 14681455, 19489727, 29636472].
PSMB5 is in a complex with PSMD14 (IntAct/CORUM) [PMID 11676531, 14681455, 19489727, 29636472]; PSMD2 (IntAct/CORUM) [PMID 11676531, 14681455, 19489727, 29636472]; PSMD3 (IntAct/CORUM) [PMID 11676531, 14681455, 19489727, 29636472]; PSMD4 (IntAct/CORUM) [PMID 11676531, 11812135, 14681455, 19489727, 29636472]; PSMD5 (CORUM) [PMID 11676531]; PSMD6 (IntAct/CORUM) [PMID 11676531, 14681455, 19489727, 29636472]; PSMD7 (IntAct/CORUM) [PMID 11676531, 14681455, 19489727, 29636472]; PSMD8 (IntAct/CORUM) [PMID 11676531, 14681455, 19489727, 29636472]; PSMD9 (CORUM) [PMID 11676531]; PSME1 (CORUM) [PMID 11676531]; PSME2 (CORUM) [PMID 11676531]; PSME3 (CORUM) [PMID 7811265]; SEM1 (IntAct) [PMID 14681455, 19489727, 29636472].